Organism: Mus musculus
Source: miEAA, miRTarBase mature

microRNAs (7):
- mmu-miR-129-5p
- mmu-miR-150-5p
- mmu-miR-128-3p
- mmu-miR-665-3p
- mmu-miR-1264-3p
- mmu-miR-539-5p
- mmu-miR-5127

microRNA set: Ing5
